# regulation of canonical NF-kappaB signal transduction

Organism: Xenopus tropicalis
Source: Gene Ontology annotations
Aspect: biological process
Evidence codes: IBA biological aspect of ancestor; IEA electronic annotation

Any process that modulates the canonical NF-kappaB signaling cascade.

Genes annotated directly (1):
- traf6 (TNF receptor associated factor 6): acts upstream of or within, IEA | involved in, IBA

Genes annotated directly: acts upstream of or within, IEA (4):
- LOC108645141 (uncharacterized LOC108645141)
- tnip1 (TNFAIP3 interacting protein 1)
- tnip2 (TNFAIP3 interacting protein 2)
- tnip3 (TNFAIP3 interacting protein 3)

Genes annotated directly: involved in, IBA (8):
- cpne1 (copine I)
- optn (optineurin)
- ppm1a (protein phosphatase, Mg2+/Mn2+ dependent 1A)
- ppm1b (protein phosphatase, Mg2+/Mn2+ dependent 1B)
- traf1 (TNF receptor associated factor 1)
- traf3 (TNF receptor associated factor 3)
- traf4 (TNF receptor associated factor 4)
- traf5 (TNF receptor associated factor 5)

Further genes annotated to more specific terms (63):
- akap13 (A-kinase anchoring protein 13)
- bcl3 (BCL3, transcription coactivator)
- card11 (caspase recruitment domain family member 11)
- card14 (caspase recruitment domain family member 14)
- card9 (caspase recruitment domain family member 9)
- cd40lg (CD40 ligand (TNF superfamily, member 5, hyper-IgM syndrome))
- chuk (component of inhibitor of nuclear factor kappa B kinase complex)
- eda (ectodysplasin A)
- eda2r (ectodysplasin A2 receptor)
- edar (ectodysplasin A receptor)
- faslg (Fas ligand)
- ikbkb (inhibitor of kappa light polypeptide gene enhancer in B-cells, kinase beta)
- ikbkg (inhibitor of nuclear factor kappa B kinase subunit gamma)
- irak1bp1 (interleukin 1 receptor associated kinase 1 binding protein 1)
- LOC100491693 (uncharacterized LOC100491693)
- LOC100494223 (protein S100-B)
- LOC101733659
- LOC105947414 (adapter protein CIKS)
- lta (lymphotoxin alpha)
- ltb (lymphotoxin beta)
- ltbr (lymphotoxin beta receptor)
- lurap1 (leucine rich adaptor protein 1)
- lurap1l (leucine rich adaptor protein 1-like)
- malt1 (MALT1 paracaspase)
- map3k7 (mitogen-activated protein kinase kinase kinase 7)
- mtdh (metadherin)
- myd88 (myeloid differentiation primary response 88)
- nfkbia (NFKB inhibitor alpha)
- nfkbie (nuclear factor of kappa light polypeptide gene enhancer in B-cells inhibitor, epsilon)
- nfkbil1 (NFKB inhibitor like 1)
- nkiras1 (NFKB inhibitor interacting Ras-like 1)
- nkiras2 (NFKB inhibitor interacting Ras like 2)
- nlrc3 (NLR family, CARD domain containing 3)
- nlrx1 (NLR family member X1)
- nod1 (nucleotide binding oligomerization domain containing 1)
- otud7b (OTU deubiquitinase 7B)
- prkcb (protein kinase C beta)
- rbck1 (RanBP-type and C3HC4-type zinc finger containing 1)
- ripk2 (receptor interacting serine/threonine kinase 2)
- ror1 (receptor tyrosine kinase-like orphan receptor 1)
- tab2 (TGF-beta activated kinase 1 (MAP3K7) binding protein 2)
- tab3 (TGF-beta activated kinase 1 (MAP3K7) binding protein 3)
- tank (TRAF family member associated NFKB activator)
- tbk1l (TANK binding kinase 1 like)
- tifa (TRAF-interacting protein with forkhead-associated domain)
- tirap (toll-interleukin 1 receptor (TIR) domain containing adaptor protein)
- tlr3 (toll like receptor 3)
- tnf (tumor necrosis factor)
- tnfrsf19 (tumor necrosis factor receptor superfamily member 19)
- tnfsf10 (TNF superfamily member 10)
- tnfsf10l (tumor necrosis factor (ligand) superfamily, member 10 like)
- tnfsf11 (TNF superfamily member 11)
- tnfsf14 (TNF superfamily member 14)
- tnfsf15 (TNF superfamily member 15)
- tradd (TNFRSF1A-associated via death domain)
- traf2 (TNF receptor associated factor 2)
- traf3ip2 (TRAF3 interacting protein 2)
- trim13 (tripartite motif containing 13)
- trim32 (tripartite motif containing 32)
- trim59 (tripartite motif containing 59)
- trim62 (tripartite motif containing 62)
- usp10 (ubiquitin specific peptidase 10)
- xiap (X-linked inhibitor of apoptosis)

Identifier: GO:0043122
Synonyms: regulation of I-kappaB kinase/NF-kappaB cascade; regulation of I-kappaB kinase/NF-kappaB signaling
Parent terms: is a regulation of intracellular signal transduction
Regulates: regulates canonical NF-kappaB signal transduction
Child terms with annotated genes: positive regulation of canonical NF-kappaB signal transduction (53); negative regulation of canonical NF-kappaB signal transduction (13)
